# MAPKAPK5-AS1

Organism: Homo sapiens
Source: miEAA, NPInter mature

microRNAs (34):
hsa-miR-103a-2-5p, hsa-miR-1271-3p, hsa-miR-1306-3p, hsa-miR-145-3p, hsa-miR-182-3p, hsa-miR-185-3p, hsa-miR-199b-5p, hsa-miR-19b-1-5p, hsa-miR-200c-3p, hsa-miR-217-5p, hsa-miR-25-3p, hsa-miR-29a-5p, hsa-miR-29b-2-5p, hsa-miR-300, hsa-miR-301a-3p, hsa-miR-301b-3p, hsa-miR-30b-3p, hsa-miR-30d-3p, hsa-miR-30e-3p, hsa-miR-375-3p, hsa-miR-381-3p, hsa-miR-384, hsa-miR-4306, hsa-miR-452-3p, hsa-miR-455-3p,
hsa-miR-4644, hsa-miR-4676-3p, hsa-miR-488-3p, hsa-miR-491-3p, hsa-miR-503-3p, hsa-miR-5195-3p, hsa-miR-668-3p, hsa-miR-892c-3p, hsa-miR-96-5p
